Organism: Homo sapiens
Source: Harmonizome dataset Pathway Commons Protein-Protein Interactions
Set type: interacting protein
Association: protein-protein associations from low-throughput or high-throughput protein-protein interaction data
Measurement: association by data aggregation

Genes (6):
CUL3, FYN, GRB2, PTPRN, PXN, STAT3

Set: PTPRT
protein tyrosine phosphatase, receptor type, T. The protein encoded by this gene is a member of the protein tyrosine phosphatase (PTP) family. PTPs are known to be signaling molecules that regulate a variety of cellular processes including cell growth, differentiation, mitotic cycle, and oncogenic transformation. This PTP possesses an extracellular region, a single transmembrane region, and two tandem intracellular catalytic domains, and thus represents a receptor-type PTP. The extracellular region contains a meprin-A5 antigen-PTP (MAM) domain, Ig-like and fibronectin type III-like repeats. The protein domain structure and the expression pattern of the mouse counterpart of this PTP suggest its roles in both signal transduction and cellular adhesion in the central nervous system. Two alternatively spliced transcript variants of this gene, which encode distinct proteins, have been reported. [provided by RefSeq, Jul 2008] (NCBI Entrez Gene Database, 11122)
Link: http://www.ncbi.nlm.nih.gov/gene/11122
